Organism: Homo sapiens
Source: miEAA, NPInter mature

microRNAs (57):
hsa-miR-103a-2-5p hsa-miR-106a-3p hsa-miR-106b-3p hsa-miR-107 hsa-miR-1225-3p hsa-miR-125b-5p hsa-miR-1276 hsa-miR-129-5p hsa-miR-130a-3p hsa-miR-136-3p hsa-miR-138-2-3p hsa-miR-139-3p hsa-miR-15a-3p hsa-miR-15b-3p hsa-miR-16-1-3p hsa-miR-182-3p hsa-miR-186-3p hsa-miR-187-3p hsa-miR-18b-3p hsa-miR-195-3p hsa-miR-20b-3p hsa-miR-3163 hsa-miR-340-3p hsa-miR-34c-3p hsa-miR-424-3p
hsa-miR-424-5p hsa-miR-4323 hsa-miR-433-3p hsa-miR-452-3p hsa-miR-4644 hsa-miR-494-3p hsa-miR-495-3p hsa-miR-497-3p hsa-miR-506-3p hsa-miR-515-3p hsa-miR-519d-3p hsa-miR-526b-3p hsa-miR-545-3p hsa-miR-548a-3p hsa-miR-548e-3p hsa-miR-548f-3p hsa-miR-548g-3p hsa-miR-548u hsa-miR-548v hsa-miR-548x-3p hsa-miR-5688 hsa-miR-570-3p hsa-miR-572 hsa-miR-582-3p hsa-miR-587
hsa-miR-595 hsa-miR-606 hsa-miR-613 hsa-miR-648 hsa-miR-6838-5p hsa-miR-92a-1-5p hsa-miR-93-3p

microRNA set: FAM91A1
